nhr-85 (Nuclear hormone receptor family member nhr-85)
Caenorhabditis elegans, GTRD 18.06

Method: at least one ChIP-seq meta-cluster of the factor in the promoter, -1000 to +100 bp from the transcription start site

Bound genes (431):
21ur-10208, 21ur-10250, 21ur-10927, 21ur-11069, 21ur-11836, 21ur-12013, 21ur-12279, 21ur-12740, 21ur-12748, 21ur-13200, 21ur-13256, 21ur-13331, 21ur-13751, 21ur-138, 21ur-14129, 21ur-14318, 21ur-14590, 21ur-14704, 21ur-14718, 21ur-14870, 21ur-15293, 21ur-15419, 21ur-15522, 21ur-1694, 21ur-1815,
21ur-192, 21ur-206, 21ur-2239, 21ur-2462, 21ur-2599, 21ur-2764, 21ur-2771, 21ur-3044, 21ur-3150, 21ur-3255, 21ur-4612, 21ur-5035, 21ur-5825, 21ur-6072, 21ur-6138, 21ur-6356, 21ur-6659, 21ur-6681, 21ur-7318, 21ur-7402, 21ur-7586, 21ur-7749, 21ur-7810, 21ur-7860, 21ur-7991,
21ur-8003, 21ur-8200, 21ur-8209, 21ur-8297, 21ur-865, 21ur-8766, 21ur-8796, 21ur-8976, 21ur-9498, 21ur-9650, 21ur-9930, 21ur-9987, abcf-2, adh-1, AH9.7, ain-1, akap-1, alg-1, alg-5, allo-1, anr-43, ant-1.1, arrd-21, atf-6, atp-1,
B0280.22, B0361.9, bath-36, C01C10.2, C01G10.10, C01G10.9, C04A2.16, C06B3.6, C06B3.7, C07A12.19, C07E3.15, C08D8.3, C08D8.6, C12C8.8, C16D9.10, C16D9.13, C17C3.1, C18A11.13, C25F6.12, C25F6.15, C26B2.12, C30E1.9, C34C12.2, C34D1.4, C39E9.8,
C45G9.11, C45G9.2, C47C12.8, C52E4.14, C52E4.8, C52G5.t1, C54D2.14, cap-2, cbp-1, cebp-1, ceh-20, cest-24, cgh-1, cids-2, clc-6, cls-2, cmtr-1, col-10, col-103, col-117, col-166, col-3, col-42, col-63, copz-1,
cpz-2, cyc-2.1, cyn-10, cyn-4, cyn-7, cyp-13A2, D2023.1, D2023.12, D2030.2, E01G4.3, E02H1.1, eef-1A.2, eel-1, egl-30, eif-2Bgamma, eif-3.B, elo-1, elt-1, epn-1, F01D5.12, F02E9.5, F08F3.12, F08F3.4, F09E10.10, F09E10.14,
F11C1.12, F11C1.13, F13D11.22, F13E6.1, F17C11.4, F18E3.11, F18E3.13, F21C10.10, F22E12.10, F22E12.9, F25B5.3, F25D1.11, F25D7.8, F25H2.15, F26F12.11, F26F12.15, F26F12.3, F26F4.14, F28A12.9, F28C10.3, F31E8.8, F31F7.1, F32D8.13, F32H5.1, F32H5.3,
F34H10.6, F34H10.8, F35C11.6, F37H8.10, F38E11.10, F38E11.9, F42D1.11, F42D1.5, F42D1.7, F44A6.5, F45D3.15, F46F2.12, F46G11.20, F47B7.12, F47D12.9, F47F6.13, F47F6.15, F48F7.5, F53C11.4, F54C9.12, F54C9.14, F54E7.10, F54E7.11, F55H12.7, F56G4.6,
F56H11.11, F56H9.2, F57G12.8, F58G1.11, F59C6.15, F59C6.18, F59C6.19, F59E11.5, fah-1, fipr-21, fln-2, glam-1, gmps-1, grd-10, grd-3, H36N01.5, H37A05.6, H41C03.3, his-3, his-4, his-5, his-6, his-67, his-68, hpr-9,
hsp-1, hsp-3, hst-2, icd-2, ifbp-1, iff-2, ints-4, inx-13, ipla-6, K02A6.3, K02D10.4, K07C10.2, K07C10.6, K07D4.2, K07E3.4, K08B12.6, K09E2.3, lbp-9, lgg-1, lgg-2, lin-39, linc-48, linc-78, linc-84, lron-10,
lrpr-1, M60.4, mcm-4, mcrs-1, mcu-1, meic-1, mex-1, mif-4, mir-1831, mir-228, mir-229, mir-230, mir-4929, mir-53, mir-64, mir-65, mir-66, mir-79, mtcu-2, mua-6, myrf-1, nhl-2, nhr-119, nhr-19, nhr-21,
nhr-25, nhr-32, nhr-34, nhr-57, nhr-68, nlp-29, nlp-31, nlp-34, nol-58, nspc-17, nspe-8, ntl-11, osm-11, pcn-1, pdi-2, phip-1, pkg-2, pkhm-2, pms-2, ppm-1.A, pqbp-1.2, pqn-51, ptr-6, puf-9, R01E6.19,
R09B5.11, R107.5, R10E11.10, R13H4.13, R166.2, rab-7, rbd-1, rhy-1, rncs-1, rpl-11.2, rpl-18A, rpl-3, rpl-35, rpl-7A, rpoa-1, rps-12, rps-24, sec-61.G, serp-1.1, set-21, ska-3, slrp-1, sls-2.1, sls-2.16, sls-2.17,
sls-2.5, sls-2.8, sma-2, smcr-8, smu-1, snr-4, spat-3, spl-2, ssup-72, sto-4, sup-39, sup-6, T01C8.2, T04C10.7, T04C10.8, T05A6.10, T07F12.1, T08B6.64, T10E10.11, T10G3.3, T12E12.44, T13H2.9, T14B1.1, T19E7.26, T20D4.13,
T22B7.16, T23F6.3, T24D3.2, T27D12.10, T27D12.8, T27E9.2, T28B11.12, T28B11.13, T28B11.22, T28B8.1, T28C12.10, T28F4.1, tag-124, tag-280, tag-281, tag-340, tag-52, tatn-1, tbc-6, tdo-2, tim-1, tlp-1, tmem-131, tos-1, tpa-1,
ttr-15, tts-1, ubxn-2, ugtp-1, unc-23, vab-10, vha-12, vhp-1, vig-1, W01A11.7, W01H2.11, W02H5.11, W02H5.17, W02H5.2, W03C9.5, W04D2.14, W04D2.7, W06B11.7, W06B11.9, wbp-4, wdr-23, wrm-1, wshc-4, Y104H12A.t1, Y105C5A.1268,
Y105C5A.1272, Y17G9B.5, Y24D9A.10, Y24D9A.6, Y24D9A.9, Y39A1A.28, Y43F8B.2, Y53F4B.47, Y55F3BR.17, Y55F3BR.9, Y67A10A.14, Y69E1A.15, Y71H9A.9, Y73F8A.1160, Y73F8A.1162, Y74C9A.6, Y75B12B.16, Y75B8A.23, ZC190.14, zfp-1, zfp-3, zip-4, ZK1290.22, ZK1290.5, ZK154.t5,
ZK20.10, ZK265.11, ZK6.8, ZK673.2, ZK829.13, zyg-11
